Hypertrophy Model(Mus musculus)
Mus musculus (genes given as human orthologs), Harmonizome dataset WikiPathways Pathways 2014

Link: http://www.wikipathways.org/instance/WP202_r71725
Set type: pathway

Genes (20):
- ADAM10 (ADAM metallopeptidase domain 10)
- ANKRD1 (ankyrin repeat domain 1)
- ATF3 (activating transcription factor 3)
- CCN1 (cellular communication network factor 1)
- DUSP14 (dual specificity phosphatase 14)
- EIF4E (eukaryotic translation initiation factor 4E)
- EIF4EBP1 (eukaryotic translation initiation factor 4E binding protein 1)
- HBEGF (heparin binding EGF like growth factor)
- IFNG (interferon gamma)
- IFRD1 (interferon related developmental regulator 1)
- IL18 (interleukin 18)
- IL1A (interleukin 1 alpha)
- IL1R1 (interleukin 1 receptor type 1)
- JUND (JunD proto-oncogene, AP-1 transcription factor subunit)
- MSTN (myostatin)
- MYOG (myogenin)
- NR4A3 (nuclear receptor subfamily 4 group A member 3)
- VEGFA (vascular endothelial growth factor A)
- WDR1 (WD repeat domain 1)
- ZEB1 (zinc finger E-box binding homeobox 1)
